Organism: Homo sapiens
Source: Alliance of Genome Resources disease annotations
Evidence codes: IAGP association of genotype and phenotype; IEA electronic annotation

Associated genes (1):
- KCNC1 (potassium voltage-gated channel subfamily C member 1): implicated via orthology, IEA based on Kcnc1 (Mmu) | implicated, IAGP

Disease: progressive myoclonus epilepsy 7
A progressive myoclonus epilepsy characterized by onset of severe progressive myoclonus and infrequent tonic-clonic seizures in the first or second decades of life that has material basis in heterozygous mutation in the KCNC1 gene on chromosome 11p15.1.
Identifier: DOID:0111447
Synonyms: EPM7; KCNC1-related condition; KCNC1-RELATED DISORDER; MEAK; myoclonus epilepsy and ataxia due to potassium channel mutation; PME type 7
Parent terms: is a autosomal dominant disease; is a progressive myoclonus epilepsy
